GO term: cell-cell recognition
Species: Xenopus laevis
Database: Gene Ontology annotations
Description: Cell recognition between cells. May involve the formation of specialized cell junctions.
Identifier: GO:0009988
Parent terms: is a cell recognition
Child terms with annotated genes: sperm-egg recognition (2)
Aspect: biological process
Evidence codes: IEA electronic annotation

Genes annotated directly (1):
- st6galnac6.S (ST6 (alpha-N-acetyl-neuraminyl-2,3-beta-galactosyl-1,3)-N-acetylgalactosaminide alpha-2,6-sialyltransferase 6 S homeolog): acts upstream of or within, IEA

Further genes annotated to more specific terms (2):
- spa17.S (sperm autoantigenic protein 17 S homeolog)
- zpbp2.L (zona pellucida binding protein 2 L homeolog)
